Transcription factor: E2F6 (E2F transcription factor 6)
Species: Homo sapiens
Database: DoRothEA
Confidence scale: A (highest, curated) to E (lowest, predicted from motifs or co-expression)

Confidence C, negative mode of regulation (69):
- PTP4A2 (protein tyrosine phosphatase 4A2)
- ST6GAL1 (ST6 beta-galactoside alpha-2,6-sialyltransferase 1)
- ZNF451 (zinc finger protein 451)
- PCBP1 (poly(rC) binding protein 1)
- APAF1 (apoptotic peptidase activating factor 1)
- FZD5 (frizzled class receptor 5)
- PTPRU (protein tyrosine phosphatase receptor type U)
- SLC9A3 (solute carrier family 9 member A3)
- TACC3 (transforming acidic coiled-coil containing protein 3)
- ZBTB35 (zinc finger and BTB domain containing 35)
- TGIF1 (TGFB induced factor homeobox 1)
- LTBP3 (latent transforming growth factor beta binding protein 3)
- PTPRF (protein tyrosine phosphatase receptor type F)
- ARHGAP21 (Rho GTPase activating protein 21)
- ICAM5 (intercellular adhesion molecule 5)
- NFIB (nuclear factor I B)
- GNAS (GNAS complex locus)
- RBBP4 (RB binding protein 4, chromatin remodeling factor)
- TANGO2 (transport and golgi organization 2 homolog)
- BRCA1 (BRCA1 DNA repair associated)
- TCF3 (transcription factor 3)
- MXI1 (MAX interactor 1, dimerization protein)
- ABR (ABR activator of RhoGEF and GTPase)
- FANCC (FA complementation group C)
- E2F1 (E2F transcription factor 1)
- TXNRD1 (thioredoxin reductase 1)
- BAHD1 (bromo adjacent homology domain containing 1)
- CCDC57 (coiled-coil domain containing 57)
- ST3GAL1 (ST3 beta-galactoside alpha-2,3-sialyltransferase 1)
- PIP4K2A (phosphatidylinositol-5-phosphate 4-kinase type 2 alpha)
- SLC16A3 (solute carrier family 16 member 3)
- PDE4A (phosphodiesterase 4A)
- RXRA (retinoid X receptor alpha)
- SRXN1 (sulfiredoxin 1)
- NACC2 (NACC family member 2)
- CTDSP1 (CTD small phosphatase 1)
- HIRA (histone cell cycle regulator)
- NFATC2 (nuclear factor of activated T cells 2)
- MACF1 (microtubule actin crosslinking factor 1)
- MEX3B (mex-3 RNA binding family member B)
- ZNF395 (zinc finger protein 395)
- NFE2L2 (NFE2 like bZIP transcription factor 2)
- MYH9 (myosin heavy chain 9)
- FAM178B (family with sequence similarity 178 member B)
- DEPDC5 (DEP domain containing 5, GATOR1 subcomplex subunit)
- OSBPL3 (oxysterol binding protein like 3)
- RBBP8 (RB binding protein 8, endonuclease)
- TNK2 (tyrosine kinase non receptor 2)
- KCTD15 (potassium channel tetramerization domain containing 15)
- MEIS2 (Meis homeobox 2)
- ZCCHC2 (zinc finger CCHC-type containing 2)
- SMAD3 (SMAD family member 3)
- RNH1 (ribonuclease/angiogenin inhibitor 1)
- NFATC1 (nuclear factor of activated T cells 1)
- PIEZO1 (piezo type mechanosensitive ion channel component 1 (Er blood group))
- PFKFB3 (6-phosphofructo-2-kinase/fructose-2,6-biphosphatase 3)
- RAP1GAP (RAP1 GTPase activating protein)
- RYR1 (ryanodine receptor 1)
- NOL4L (nucleolar protein 4 like)
- TFAP4 (transcription factor AP-4)
- KAZALD1 (Kazal type serine peptidase inhibitor domain 1)
- PTMA (prothymosin alpha)
- TRIB3 (tribbles pseudokinase 3)
- BAHCC1 (BAH domain and coiled-coil containing 1)
- MROH1 (maestro heat like repeat family member 1)
- ZNF195 (zinc finger protein 195)
- EFNA3 (ephrin A3)
- SRCIN1 (SRC kinase signaling inhibitor 1)
- AGRN (agrin)
